Organism: Xenopus tropicalis
Source: Gene Ontology annotations
Aspect: molecular function
Evidence codes: IEA electronic annotation

Genes annotated directly (2):
- cckar: enables, IEA
- cckbr: enables, IEA

GO term: gastrin receptor activity
Combining with gastrin and transmitting the signal across the membrane by activating an associated G-protein to initiate a change in cell activity.
Identifier: GO:0015054
Parent terms: is a G protein-coupled peptide receptor activity
